Organism: Rattus norvegicus
Source: Gene Ontology annotations
Aspect: molecular function
Evidence codes: IBA biological aspect of ancestor; IDA direct assay; IEA electronic annotation; IMP mutant phenotype; ISO sequence orthology; ISS sequence or structural similarity; NAS non-traceable author statement; TAS traceable author statement

Genes annotated directly (8):
- Mertk: enables, NAS PMID:11861639; IEA; IBA
- Insrr (insulin receptor-related receptor): enables, IEA; ISS; ISO
- Flt1: enables, IDA PMID:16086034; IEA
- Erbb3: enables, TAS PMID:9030624
- Erbb4: enables, IEA; ISS; IBA; ISO
- Ret (ret proto-oncogene): enables, IEA; ISS; IBA; ISO
- Ntrk1: enables, IEA; ISS; IBA; ISO
- Ntrk2: enables, IMP PMID:17447135; IEA

Genes annotated directly: enables, IEA (20):
- Axl
- Ddr1
- Epha3 (Eph receptor A3)
- Epha5 (EPH receptor A5)
- Epha6 (Eph receptor A6)
- Epha7 (Eph receptor A7)
- Ephb1 (Eph receptor B1)
- Ephb2 (Eph receptor B2)
- Ephb3 (Eph receptor B3)
- Fgfr1 (Fibroblast growth factor receptor 1)
- Fgfr2 (fibroblast growth factor receptor 2)
- Fgfr3 (fibroblast growth factor receptor 3)
- Fgfr4 (fibroblast growth factor receptor 4)
- Igf1r (insulin-like growth factor 1 receptor)
- Insr (insulin receptor)
- Kdr
- Met
- Mst1r (macrophage stimulating 1 receptor)
- Pdgfrb (platelet derived growth factor receptor beta)
- Tie1

Genes annotated directly: enables, IEA; IBA (8):
- Epha1 (Eph receptor A1)
- Epha2 (Eph receptor A2)
- Epha8 (Eph receptor A8)
- Flt3
- Musk
- Ntrk3
- Ros1
- Tyro3

Genes annotated directly: enables, IEA; IBA; ISO (4):
Alk, Ephb4, Erbb2, Ltk

Genes annotated directly: enables, IEA; ISO (8):
Csf1r, Ddr2, Egfr, Epha4, Flt4, Kit, Pdgfra, Tek

Shown not to apply (1):
- Ptk7: enables, ISO

Further genes annotated to more specific terms (10):
- Efemp1 (EGF-like fibulin extracellular matrix protein 1)
- Epha10 (EPH receptor A10)
- Ephb6 (Eph receptor B6)
- Fgfrl1 (fibroblast growth factor receptor-like 1)
- Igf2r (insulin-like growth factor 2 receptor)
- Mup4l1 (major urinary protein 4 like 1)
- Nrg2 (neuregulin 2)
- Nrp1 (neuropilin 1)
- Nrp2 (neuropilin 2)
- Pdgfrl (platelet-derived growth factor receptor-like)

GO term: transmembrane receptor protein tyrosine kinase activity
Combining with a signal and transmitting the signal from one side of the membrane to the other to initiate a change in cell activity by catalysis of the reaction: ATP + a protein-L-tyrosine = ADP + a protein-L-tyrosine phosphate.
Identifier: GO:0004714
Parent terms: is a protein tyrosine kinase activity; is a transmembrane receptor protein kinase activity
Child terms with annotated genes: ephrin receptor activity (16); epidermal growth factor receptor activity (4); fibroblast growth factor receptor activity (5); hepatocyte growth factor receptor activity (1); insulin receptor activity (4); insulin-like growth factor receptor activity (2); macrophage colony-stimulating factor receptor activity (1); platelet-derived growth factor receptor activity (3); stem cell factor receptor activity (1); vascular endothelial growth factor receptor activity (6); placental growth factor receptor activity (1); protein tyrosine kinase collagen receptor activity (2); brain-derived neurotrophic factor receptor activity (1)
